Organism: Homo sapiens
Source: Enrichr library Rare Diseases GeneRIF ARCHS4 Predictions
Set type: genes associated with a disease
Resource: https://www.ncbi.nlm.nih.gov/gene/about-generif

Genes (200):
ABCE1, ACE2, ALDH18A1, ALDOB, AMN, ANAPC1, AOC1, ARHGAP11A, BTNL3, C1orf115, CAPRIN1, CBX3, CCAR2, CCNA2, CCT3, CCT4, CCT5, CCT6A, CD2AP, CDC25A, CDHR2, CDHR5, CDX1, CDX2, CKAP5,
CLCA1, CLRN3, CLTC, CNOT1, CPO, CPSF6, CSE1L, DDX17, DDX21, DDX3X, DDX42, DEFA5, DEFA6, DEK, DEPDC1, DHRS11, DHX15, DHX9, DPEP1, EEF2, EIF3A, EIF3B, EIF3E, EIF4B, EIF4G1,
EIF4G2, EIF4H, ENPEP, ENTPD8, EPCAM, EPS8L3, ETF1, FAM120A, FAM168B, FUS, G3BP1, G3BP2, GBA3, GCN1, GPA33, GTF3C4, GUCA2A, GUCY2C, HDGF, HEATR1, HNRNPA0, HNRNPA1, HNRNPA2B1, HNRNPA3, HNRNPAB,
HNRNPD, HNRNPF, HNRNPK, HNRNPL, HNRNPM, HNRNPU, HNRNPUL1, HSPA8, HSPA9, HSPD1, ICE1, ICMT, ILF3, INCENP, IPO5, IPO7, ISX, KDM3B, KDM5C, KHSRP, KLF5, KPNB1, KRT20, LARP1, LBR,
LGALS4, LMNB1, LMNB2, LRPPRC, LRRC59, MCM2, MCM3, MCM4, MCM7, MEP1A, MISP, MLEC, MOGAT2, MT-CO1, MYBBP1A, MYO1A, NAA50, NCAPD2, NCAPG, NCAPG2, NDC1, NHERF4, NOLC1, NONO, NPM1,
NUFIP2, NUP153, NUP205, OAT, PAICS, PANK3, PARP1, PCNA, PDS5A, PHGR1, PLCB3, PLS1, POLA1, PPP1CC, PPP4R3A, PRKDC, PRPF19, PRPF8, PRR15L, PTBP1, PTGES3, PTPN11, RAD21, RAD23B, RBM12,
RCC2, RRP1B, SELENOI, SERBP1, SFPQ, SI, SLC10A2, SLC13A2, SLC16A1, SLC5A1, SLC6A19, SMARCD1, SMC1A, SMC4, SMPD4, SP1, SRSF1, SSRP1, STT3B, SUPT16H, SUZ12, SYNCRIP, TCP1, TFAM, TFDP1,
TM9SF3, TMIGD1, TMPO, TOMM20, TOPBP1, TRIM28, TSPAN8, TXLNG, U2AF2, UBA2, UBP1, UBQLN1, UBTF, UPF1, USP1, USP7, WDR5, XPNPEP2, XPO1, XPOT, XRCC5, YBX1, ZDHHC20, ZFP91, ZNF664

Gene set: Orbital melanoma
